Encephalopathy, Subacute Necrotizing, Infantile
Homo sapiens, DisGeNET, all sources

UMLS: C0751267
Class: Disease or Syndrome

Score 0.3 or more (9):
- BCS1L (BCS1 ubiquinol-cytochrome c reductase complex chaperone)
- COX10 (cytochrome c oxidase assembly factor heme A:farnesyltransferase COX10)
- COX15 (cytochrome c oxidase assembly factor COX15)
- ECHS1 (enoyl-CoA hydratase, short chain 1)
- NDUFS3 (NADH:ubiquinone oxidoreductase core subunit S3)
- NDUFS4 (NADH:ubiquinone oxidoreductase subunit S4)
- SDHA (succinate dehydrogenase complex flavoprotein subunit A)
- SURF1 (SURF1 cytochrome c oxidase assembly factor)
- TACO1 (translational activator of cytochrome c oxidase I)
